regulation of mitotic spindle elongation (GO:0032888)
Drosophila melanogaster, FlyEnrichr library GO Biological Process GeneRIF Predicted zscore

Set type: genes predicted for the term from their co-expression with genes already linked to it

Genes (17):
- Cap-D2 (CAP-D2 condensin subunit)
- Klp67A (Kinesin-like protein at 67A)
- polo (polo)
- Iswi (Imitation SWI)
- BubR1 (Bub1-related kinase)
- Chro (Chromator)
- snama (something that sticks like glue)
- XNP (XNP)
- Klp61F (Kinesin-like protein at 61F)
- CoRest (CoRest)
- Incenp (Inner centromere protein)
- ball (ballchen)
- pav (pavarotti)
- cmet (CENP-meta)
- Ino80 (INO80 complex subunit)
- sti (sticky)
- Spc105R (Spc105-related)
